Micrographia
Homo sapiens, Human Phenotype Ontology gene annotations

Abnormally small-sized handwriting is formally defined as an impairment of fine motor skills, which mainly manifests as a progressive or stable reduction in amplitude during a writing task.

Identifier: HP:0031908
Parent terms: is a Abnormality of mental function

Genes with this phenotype in their diseases (21):
- ADH1C (alcohol dehydrogenase 1C (class I), gamma polypeptide): late-onset Parkinson disease (OMIM:168600)
- ATXN2 (ataxin 2): late-onset Parkinson disease (OMIM:168600)
- ATXN3 (ataxin 3): late-onset Parkinson disease (OMIM:168600)
- ATXN8OS (ATXN8 opposite strand lncRNA): late-onset Parkinson disease (OMIM:168600)
- FTL (ferritin light chain): neuroferritinopathy (OMIM:606159)
- GBA1 (glucosylceramidase beta 1): late-onset Parkinson disease (OMIM:168600)
- JAM2 (junctional adhesion molecule 2): basal ganglia calcification, idiopathic, 1 (OMIM:213600)
- MAPT (microtubule associated protein tau): Progressive supranuclear palsy-pure akinesia with gait freezing syndrome (ORPHA:240094, frequent); supranuclear palsy, progressive, 1 (OMIM:601104, 1/1); late-onset Parkinson disease (OMIM:168600)
- MT-TT (mitochondrially encoded tRNA threonine): late-onset Parkinson disease (OMIM:168600)
- MYORG (myogenesis regulating glycosidase): basal ganglia calcification, idiopathic, 1 (OMIM:213600)
- NAA60 (N-alpha-acetyltransferase 60, NatF catalytic subunit): basal ganglia calcification, idiopathic, 1 (OMIM:213600)
- NR4A2 (nuclear receptor subfamily 4 group A member 2): late-onset Parkinson disease (OMIM:168600)
- PDGFB (platelet derived growth factor subunit B): basal ganglia calcification, idiopathic, 1 (OMIM:213600)
- PDGFRB (platelet derived growth factor receptor beta): basal ganglia calcification, idiopathic, 1 (OMIM:213600)
- RAB32 (RAB32, member RAS oncogene family): Parkinson disease 26, autosomal dominant, susceptibility to (OMIM:620923, 2/2)
- SLC20A2 (solute carrier family 20 member 2): basal ganglia calcification, idiopathic, 1 (OMIM:213600)
- SNCA (synuclein alpha): autosomal dominant Parkinson disease 1 (OMIM:168601)
- SNCAIP (synuclein alpha interacting protein): late-onset Parkinson disease (OMIM:168600)
- TBP (TATA-box binding protein): late-onset Parkinson disease (OMIM:168600)
- VPS13A (vacuolar protein sorting 13 homolog A): Choreoacanthocytosis (ORPHA:2388, occasional)
- XPR1 (xenotropic and polytropic retrovirus receptor 1): basal ganglia calcification, idiopathic, 1 (OMIM:213600)
